Organism: Caenorhabditis elegans
Source: Alliance of Genome Resources disease annotations
Evidence codes: IEA electronic annotation

Associated genes (1):
- snfc-5 (SWI/SNF Subunit INI1 DNA binding domain-containing protein): marker via orthology, IEA based on SMARCB1 (Hsa)

Disease: sinonasal undifferentiated carcinoma
A nasal cavity carcinoma that arises from the sinonasal tract and that is characterized by the presence of small to medium size malignant cells.
Identifier: DOID:0080799
Parent terms: is a paranasal sinus cancer; is a nasal cavity carcinoma
